Gene set: HBV genotype C pol (gene: P)
Species: Homo sapiens
Database: Enrichr library Virus-Host PPI P-HIPSTer 2020
Set type: human proteins that interact, or are predicted to interact, with a virus or viral protein
Resource: http://phipster.org/

Genes (22):
BRCA1, ELAVL1, EP300, ESR1, EZR, FN1, GRB2, HSPA4, HSPA5, HSPA8, NPM1, PKM, SMAD3, SRC, TRIB3, VARS1, YWHAB, YWHAE, YWHAG, YWHAH, YWHAQ, YWHAZ
